Organism: Mus musculus
Source: miEAA, GO Annotations indirect mature

microRNAs (8):
- mmu-miR-17-5p
- mmu-miR-19b-3p
- mmu-miR-24-3p
- mmu-miR-301b-3p
- mmu-miR-324-3p
- mmu-miR-34a-5p
- mmu-miR-34b-5p
- mmu-miR-7b-5p

microRNA set: fast, calcium ion-dependent exocytosis of neurotransmitter (GO:0098746)
